Organism: Drosophila melanogaster
Source: FlyEnrichr library GO Biological Process 2018
Set type: genes annotated to a Gene Ontology biological process

Genes (12):
Abl, atl, dsh, ena, Fign, futsch, fz, HSPC300, Rok, sals, Src64B, ssh

Gene set: regulation of supramolecular fiber organization (GO:1902903)
